Organism: Bos taurus
Source: Gene Ontology annotations
Aspect: biological process
Evidence codes: IEA electronic annotation

Genes annotated directly (2):
- NOTCH1 (notch receptor 1): involved in, IEA
- JAG1 (jagged canonical Notch ligand 1): involved in, IEA

Further genes annotated to more specific terms (6):
CALB1 WNK4 KLHL3 UMOD PKD1 POU3F3

GO term: distal tubule development
The process whose specific outcome is the progression of the distal tubule over time, from its formation to the mature structure. In mammals, the distal tubule is a nephron tubule that begins at the macula densa and extends to the connecting tubule.
Identifier: GO:0072017
Parent terms: is a nephron tubule development
Child terms with annotated genes: thick ascending limb development (2); distal convoluted tubule development (3); distal tubule morphogenesis (3); metanephric distal tubule development (4)
